# Frasier syndrome

Organism: Homo sapiens
Source: Enrichr library Rare Diseases AutoRIF Gene Lists
Set type: genes associated with a disease
Resource: https://amp.pharm.mssm.edu/geneshot/

Genes (50):
FREM1, CYP19A1, FURIN, AMHR2, NR0B1, SCN2B, PLCE1, CMIP, NMU, WTAP, INA, NAV1, POMC, AMH, SCN1A, FREM2, NPHS2, STAR, PAX6, SRD5A2, FRAS1, SOX9, CD2AP, SRY, LHX9,
HMCN1, SF1, F12, PKHD1, HP, PGD, REN, NR5A1, WT1, C3, MAF, ZFY, CAPS, FGF9, APCS, PAX2, FAU, CGA, NPHS1, PKD2, SOX10, CYP11A1, SCN5A, BAX, ATR
